Phenotype: abnormal mammary placode morphology
Species: Mus musculus
Database: Mouse Genome Informatics, Mammalian Phenotype annotations of single-gene genotypes
Description: any structural anomaly of the transient lens-shaped thickening of surface ectoderm that will give rise to the mammary bud proper; in mouse, five pairs of symmetrically positioned mammary placodes (three thoracic and two inguinal) form at reproducible locations along the mammary line at E11.5; the individual pairs develop asynchronously and in a distinct order; pair 3 is first, followed by pair 4, then by pairs 1 and 5 (which develop together), and finally by pair 2; the orientation of placodal cells is not uniform, suggesting that placodes are formed by migration of cells from the mammary line; between E11.5 and E12.5, each mammary placode expands and invaginates into the underlying mesenchyme to form an early bulb-shaped mammary bud
Identifier: MP:0013721
Parent terms: is a abnormal mammary gland embryonic development

Genes whose perturbation gives this phenotype (3):
- Fgfr2 (fibroblast growth factor receptor 2): Fgfr2<tm1.1Dsn>/Fgfr2<tm1.1Dsn> PMID:16720875
- Pax3 (paired box 3): Pax3<tm1Buck>/Pax3<tm1Buck> PMID:16720875
- Fgf10 (fibroblast growth factor 10): Fgf10<tm1Ska>/Fgf10<tm1Ska> PMID:11782400; Fgf10<tm1Ska>/Fgf10<Tg(Myl3-lacZ)24Buck> PMID:16720875
